# galactose

Organism: Homo sapiens
Source: Harmonizome dataset GeneRIF Biological Term Annotations
Set type: biological term
Association: gene-biological term associations from literature-supported statements describing functions of genes
Measurement: association by literature curation

Genes (15):
- APCS (amyloid P component, serum)
- B3GAT3 (beta-1,3-glucuronyltransferase 3)
- CHST3 (carbohydrate sulfotransferase 3)
- GALC (galactosylceramidase)
- GALE (UDP-galactose-4-epimerase)
- GALK1 (galactokinase 1)
- GALM (galactose mutarotase)
- GALT (galactose-1-phosphate uridylyltransferase)
- GATC (glutamyl-tRNA amidotransferase subunit C)
- HTT (huntingtin)
- PTPRC (protein tyrosine phosphatase receptor type C)
- SIGLEC8 (sialic acid binding Ig like lectin 8)
- SLC5A1 (solute carrier family 5 member 1)
- ST3GAL4 (ST3 beta-galactoside alpha-2,3-sialyltransferase 4)
- SV2A (synaptic vesicle glycoprotein 2A)
